# NBN

Organism: Homo sapiens
Source: Harmonizome dataset NURSA Protein-Protein Interactions
Set type: interacting protein
Association: protein-protein associations by co-occurrence of proteins in complexes recovered using IP-MS
Measurement: protein complex by immuno-precipitation followed by mass spectrometry

nibrin. Mutations in this gene are associated with Nijmegen breakage syndrome, an autosomal recessive chromosomal instability syndrome characterized by microcephaly, growth retardation, immunodeficiency, and cancer predisposition. The encoded protein is a member of the MRE11/RAD50 double-strand break repair complex which consists of 5 proteins. This gene product is thought to be involved in DNA double-strand break repair and DNA damage-induced checkpoint activation. [provided by RefSeq, Jul 2008] (NCBI Entrez Gene Database, 4683)

Genes (2):
- RAD50 (RAD50 double strand break repair protein)
- MRE11 (MRE11 double strand break repair nuclease)

Link: http://www.ncbi.nlm.nih.gov/gene/4683
